sphingosine metabolic process
Canis lupus familiaris, Gene Ontology annotations

The chemical reactions and pathways involving sphingosine (sphing-4-enine), trans-D-erytho-2-amino-octadec-4-ene-1,3-diol, a long chain amino diol sphingoid base that occurs in most sphingolipids in animal tissues.

Identifier: GO:0006670
Synonyms: (4E)-sphing-4-enine metabolic process; (4E)-sphing-4-enine metabolism; sphing-4-enine metabolic process; sphing-4-enine metabolism; sphingosine metabolism
Parent terms: is a diol metabolic process; is a sphingoid metabolic process
Child terms with annotated genes: sphingosine biosynthetic process (12)
Aspect: biological process
Evidence codes: IBA biological aspect of ancestor; IEA electronic annotation

Genes annotated directly (4):
- PLPP3 (phospholipid phosphatase 3): involved in, IEA
- SGPP1 (sphingosine-1-phosphate phosphatase 1): involved in, IBA; IEA
- SGPP2 (sphingosine-1-phosphate phosphatase 2): involved in, IBA; IEA
- SPHK1 (sphingosine kinase 1): involved in, IEA

Further genes annotated to more specific terms (11):
ACER1, ACER2, ACER3, AGK, ASAH1, ASAH2, GBA1, SPHK2, SPTLC1, SPTLC2, SPTLC3
